# cataract 46 juvenile-onset

Organism: Rattus norvegicus
Source: Alliance of Genome Resources disease annotations
Evidence codes: IEA electronic annotation

A cataract that has material basis in homozygous mutation in the LEMD2 gene on chromosome 6p21.

Associated genes (2):
- Lemd3 (LEM domain containing 3): implicated via orthology, IEA based on lem-2 (Cel)
- Lemd2 (LEM domain nuclear envelope protein 2): implicated via orthology, IEA based on LEMD2 (Hsa)

Identifier: DOID:0110243
Synonyms: cataract, Hutterite type; CTRCT46; juvenilae cataract Hutterite type; juvenile cataract, Hutterite type; juvenile-onset cataract-46 with or without arrhythmic cardiomyopathy
Parent terms: is a autosomal recessive disease; is a cataract
